Organism: Sus scrofa
Source: TISSUES (Jensen lab), knowledge channel; confidence from 1 to 5
Aspect: BrendaTissueOBO

Genes annotated directly: confidence 4, UniProtKB-RC (7):
- CD9 (CD9 molecule)
- CHI3L1 (chitinase 3 like 1)
- CNN1 (calponin 1)
- CNN2 (calponin 2)
- RND3 (Rho family GTPase 3)
- SELENOW (selenoprotein W)
- TPM4 (tropomyosin 4)

Further genes annotated to more specific terms (4):
- AGTR1 (angiotensin II receptor type 1)
- CAMK2D (calcium/calmodulin dependent protein kinase II delta)
- MYH11 (myosin heavy chain 11)
- PGRMC1 (progesterone receptor membrane component 1)

Term: smooth muscle
Muscle tissue that lacks cross striations, that is made up of elongated spindle-shaped cells having a central nucleus, and that is found in vertebrate visceral structures (as the stomach and bladder) as thin sheets performing functions not subject to conscious control by the mind and in all or most of the musculature of invertebrates other than arthropods.
Identifier: BTO:0001260
Parent terms: is a muscle; part of vertebrate muscular system
Child terms with annotated genes: vascular smooth muscle (4); aortic smooth muscle (3)
